Structure: leg
Species: Drosophila melanogaster
Database: Alliance of Genome Resources curated wild-type expression
Description: The walking appendages of each segment of the ventral adult external thorax.
Identifier: FBbt:00004640
Parent terms: is a appendage; part of adult thoracic segment; part of adult external thorax
Child terms with annotated genes: leg sensillum (47); leg joint (19); prothoracic leg (79); mesothoracic leg (38); metathoracic leg (36); segment of leg (122); leg muscle of leg (9); chordotonal organ of leg (22)

Genes expressed here (99):
- dpy (dumpy): (pupal stage P5, in situ reporter) PMID:26190146
- rho (rhomboid): (prepupal stage P3, RNA in situ) PMID:15965980
- Mlc1 (Myosin alkali light chain 1): (adult stage, western) PMID:3106119
- Gr68a (Gustatory receptor 68a): (adult stage, in situ reporter) PMID:24849350; (adult stage, in situ reporter) PMID:18802468
- E(spl)mbeta-HLH (Enhancer of split mbeta, helix-loop-helix): (prepupal stage, in situ reporter) PMID:22736244
- dpr12 (defective proboscis extension response 12): (adult stage, in situ reporter) PMID:30714901
- Pura (Puratrophin-1-like): (prepupal stage P3, RNA in situ) PMID:20851182
- Sos (Son of sevenless): (prepupal stage P3, RNA in situ) PMID:20851182
- Ir76b (Ionotropic receptor 76b): (adult stage, in situ reporter) PMID:27145030
- dpr15 (defective proboscis extension response 15): (adult stage, in situ reporter) PMID:30714901
- Eip93F (Ecdysone-induced protein 93F): (pupal stage P6, immunohistochemistry) PMID:22308414; (pupal stage P7, immunohistochemistry) PMID:22308414
- pdm2 (POU domain protein 2): (P-stage, in situ reporter) PMID:24746817
- ppk25 (pickpocket 25): (adult stage, in situ reporter) PMID:22457513; (adult stage, RT-PCR) PMID:17190802; 1 more
- neur (neuralized): (pupal stage, in situ reporter) PMID:20501594
- DIP-beta (Dpr-interacting protein beta): (adult stage, in situ reporter) PMID:30714901
- Gr32a (Gustatory receptor 32a): (adult stage, in situ reporter) PMID:15210117
- Cngl (Cyclic nucleotide-gated ion channel-like): (adult stage, RT-PCR) PMID:10886412
- CheB42a (Chemosensory protein B 42a): (adult stage, northern) PMID:17190802; (adult stage, RT-PCR) PMID:17190802
- fru (fruitless): (adult stage, in situ reporter) PMID:19249273; (adult stage, in situ reporter) PMID:15211467
- dpr13 (defective proboscis extension response 13): (adult stage, in situ reporter) PMID:30714901
- Ugt35A1 (UDP-glycosyltransferase family 35 member A1): (adult stage, northern) PMID:10187818
- tipE (temperature-induced paralytic E): (adult stage, northern) PMID:7789768
- bowl (brother of odd with entrails limited): (pupal stage, RNA in situ) PMID:14597202; (pupal stage, in situ reporter) PMID:14597202
- ru (roughoid): (adult stage, RT-PCR) PMID:20523889
- RhoGAPp190 (Rho GTPase activating protein p190): (prepupal stage P3, RNA in situ) PMID:20851182
- Delta (delta): (pharate adult stage P9, in situ reporter) PMID:10357942; (adult stage, in situ reporter) PMID:10357942; 15 more
- dpr3 (defective proboscis extension response 3): (adult stage, in situ reporter) PMID:30714901
- nrm (neuromusculin): (adult stage, in situ reporter) PMID:8398154
- pros (prospero): (adult stage, in situ reporter) PMID:9592110
- dpr9 (defective proboscis extension response 9): (adult stage, in situ reporter) PMID:30714901
- sob (sister of odd and bowl): (pupal stage, RNA in situ) PMID:14597202
- DIP-theta (Dpr-interacting protein theta): (adult stage, in situ reporter) PMID:30714901
- ppk23 (pickpocket 23): (adult stage, RT-PCR) PMID:22438833; (adult stage, northern) PMID:22438833; 1 more
- nocte (no circadian temperature entrainment): (adult stage, in situ reporter) PMID:19874792
- fng (fringe): (pupal stage, in situ reporter) PMID:20501594
- TpnC41C (Troponin C at 41C): (adult stage, western) PMID:12558500
- anon-64Bf (anon-64Bf): (adult stage, northern) PMID:7789768
- norpA (no receptor potential A): (adult stage, western) PMID:8340420
- per (period): (adult stage, in situ reporter) PMID:10842219
- Tm2 (Tropomyosin 2): (adult stage, northern) PMID:6098823
- sNPF-R (short neuropeptide F receptor): (adult stage, northern) PMID:12887405
- smid (smallminded): (adult stage, in situ reporter) PMID:11077417; (adult stage, in situ reporter) PMID:8788252
- dpr17 (defective proboscis extension response 17): (adult stage, in situ reporter) PMID:30714901
- dpr7 (defective proboscis extension response 7): (adult stage, in situ reporter) PMID:30714901
- Gr28b (Gustatory receptor 28b): (adult stage, in situ reporter) PMID:18067151
- Cyp6w1 (Cytochrome P450 6w1): (adult stage, northern) PMID:10187818
- Gr5a (Gustatory receptor 5a): (adult stage, in situ reporter) PMID:15210117
- cry (cryptochrome): (adult stage, RT-PCR) PMID:10063806
- CheB38c (Chemosensory protein B 38c): (adult stage, in situ reporter) PMID:18952610
- RhoGAP54D (Rho GTPase activating protein at 54D): (prepupal stage P3, RNA in situ) PMID:20851182
- CG46491 (uncharacterized protein): (prepupal stage P3, RNA in situ) PMID:20851182
- RhoGEF3 (Rho guanine nucleotide exchange factor 3): (prepupal stage P3, RNA in situ) PMID:20851182
- Gr22c (Gustatory receptor 22c): (adult stage, in situ reporter) PMID:15210117
- cv-c (crossveinless c): (prepupal stage P3, RNA in situ) PMID:20851182
- Ir25a (Ionotropic receptor 25a): (adult stage, in situ reporter) PMID:29276056
- aos (argos): (pupal stage P6, in situ reporter) PMID:22921201
- alphaTub84B (alpha-Tubulin at 84B): (adult stage, in situ reporter) PMID:8065369
- bib (big brain): (pupal stage, in situ reporter) PMID:20501594
- ppk (pickpocket): (adult stage, in situ reporter) PMID:19249273; (adult stage, in situ reporter) PMID:19249272
- RtGEF (Rho-type guanine nucleotide exchange factor): (prepupal stage P3, RNA in situ) PMID:20851182
- pk (prickle): (pupal stage P7, RNA in situ) PMID:10485852; (pupal stage P6, RNA in situ) PMID:10485852
- CdGAPr (Cd GTPase activating protein-related): (prepupal stage P3, RNA in situ) PMID:20851182
- Octalpha2R (alpha2-adrenergic-like octopamine receptor): (adult stage, RT-PCR) PMID:28942992
- nrv2 (nervana 2): (adult stage, protein expression) PMID:9648860
- DIP-delta (Dpr-interacting protein delta): (adult stage, in situ reporter) PMID:30714901
- btd (buttonhead): (adult stage, in situ reporter) PMID:14561634; (embryonic stage, RNA in situ) PMID:8892232
- DIP-eta (Dpr-interacting protein eta): (adult stage, in situ reporter) PMID:30714901
- RacGAP84C (Rac GTPase activating protein at 84C): (prepupal stage P3, RNA in situ) PMID:20851182
- Desat1 (Desaturase 1): (adult stage, in situ reporter) PMID:15705556
- dpr11 (defective proboscis extension response 11): (adult stage, in situ reporter) PMID:30714901
- Itpr (Inositol 1,4,5,-trisphosphate receptor): (adult stage, transcript expression) PMID:1338312
- CG42674 (uncharacterized protein): (prepupal stage P3, RNA in situ) PMID:20851182
- ftz-f1 (ftz transcription factor 1): (pharate adult stage P14, immunohistochemistry) PMID:24611773
- Gr28a (Gustatory receptor 28a): (adult stage, in situ reporter) PMID:18067151
- sif (still life): (prepupal stage P3, RNA in situ) PMID:20851182
- cyst (cysts): (prepupal stage P3, RNA in situ) PMID:20851182
- stum (stumble): (adult stage, in situ reporter) PMID:24626929
- Dll (Distal-less): (adult stage, in situ reporter) PMID:8824191; (adult stage, in situ reporter) PMID:9303541; 2 more
- nrv1 (nervana 1): (adult stage, protein expression) PMID:9648860
- Ugt35B1 (UDP-glycosyltransferase family 35 member B1): (adult stage, northern) PMID:10187818
- RhoGAP19D (Rho GTPase activating protein at 19D): (prepupal stage P3, RNA in situ) PMID:20851182
- sas (stranded at second): (adult stage, RNA in situ) PMID:1339334
- fj (four-jointed): (adult stage, in situ reporter) PMID:7555705
- Amt (Ammonium transporter): (adult stage, RT-PCR) PMID:25412082
- Sb (Stubble): (pupal stage, RNA in situ) PMID:7685111
- fz (frizzled): (adult stage, in situ reporter) PMID:7555705
- RhoGAP93B (Rho GTPase activating protein at 93B): (prepupal stage P3, RNA in situ) PMID:20851182
- Gr66a (Gustatory receptor 66a): (adult stage, in situ reporter) PMID:15210117; (adult stage, in situ reporter) PMID:27145030
- tim (timeless): (adult stage, in situ reporter) PMID:10842219
- anon-64Bd (anon-64Bd): (adult stage, northern) PMID:7789768
- dpr5 (defective proboscis extension response 5): (adult stage, in situ reporter) PMID:30714901
- RhoGAP18B (Rho GTPase activating protein at 18B): (prepupal stage P3, RNA in situ) PMID:20851182
- Graf (GTPase regulator associated with FAK): (prepupal stage P3, RNA in situ) PMID:20851182
- odd (odd skipped): (pupal stage, RNA in situ) PMID:14597202; (pupal stage, in situ reporter) PMID:12051824
- Ir52a (Ionotropic receptor 52a): (adult stage, RT-PCR) PMID:25123314
- mir-310 (mir-310 stem loop): (adult stage, in situ reporter) PMID:20615957
- Tmc (Transmembrane channel-like): (adult stage, in situ reporter) PMID:27478019
- drm (drumstick): (pupal stage, RNA in situ) PMID:14597202
- pnt (pointed): (prepupal stage P3, in situ reporter) PMID:15965980; (pupal stage P6, in situ reporter) PMID:22921201; 1 more

Further genes annotated to more specific terms (147):
- Act79B (Actin 79B)
- al (aristaless)
- anox (anorexia)
- ap (apterous)
- ato (atonal)
- ATP7 (ATP7)
- B-H1 (BarH1)
- B-H2 (BarH2)
- bab1 (bric a brac 1)
- bab2 (bric a brac 2)
- CadN (Cadherin-N)
- Calx (Na/Ca-exchange protein)
- caps (capricious)
- cato (cousin of atonal)
- CG31036 (uncharacterized protein)
- CG43102 (uncharacterized protein)
- ChAT (Choline acetyltransferase)
- CheA29a (Chemosensory protein A 29a)
- CheB38a (Chemosensory protein B 38a)
- CheB38b (Chemosensory protein B 38b)
- CheB42b (Chemosensory protein B 42b)
- CheB42c (Chemosensory protein B 42c)
- CheB53a (Chemosensory protein B 53a)
- CheB53b (Chemosensory protein B 53b)
- CheB74a (Chemosensory protein B 74a)
- CheB93a (Chemosensory protein B 93a)
- CheB93b (Chemosensory protein B 93b)
- Col4a1 (Collagen type IV alpha 1)
- Cyp4d21 (Cytochrome P450 4d21)
- Cyt-b5-r (Cytochrome b5-related)
- dac (dachshund)
- Desi (Desiccate)
- disco (disconnected)
- Dnah3 (dynein, axonemal, heavy chain 3)
- Dnai2 (dynein, axonemal, intermediate chain 2)
- dpr1 (defective proboscis extension response 1)
- dsx (doublesex)
- E(spl)m2-BFM (Enhancer of split m2, Bearded family member)
- E(spl)m8-HLH (Enhancer of split m8, helix-loop-helix)
- E(spl)malpha-BFM (Enhancer of split malpha, Bearded family member)
- Eaat2 (Excitatory amino acid transporter 2)
- Exn (Ephexin)
- Fas2 (Fasciclin 2)
- fkh (fork head)
- fuss (fussel)
- Galphas (G protein alpha subunit s)
- GEFmeso (Guanine nucleotide exchange factor in mesoderm)
- Gp150 (Gp150)
- Gr22b (Gustatory receptor 22b)
- Gr22d (Gustatory receptor 22d)
- Gr22e (Gustatory receptor 22e)
- Gr33a (Gustatory receptor 33a)
- Gr36a (Gustatory receptor 36a)
- Gr39a (Gustatory receptor 39a)
- Gr39b (Gustatory receptor 39b)
- Gr43a (Gustatory receptor 43a)
- Gr58c (Gustatory receptor 58c)
- Gr59a (Gustatory receptor 59a)
- Gr59d (Gustatory receptor 59d)
- Gr61a (Gustatory receptor 61a)
- Gr64a (Gustatory receptor 64a)
- Gr64b (Gustatory receptor 64b)
- Gr64c (Gustatory receptor 64c)
- Gr64e (Gustatory receptor 64e)
- Gr64f (Gustatory receptor 64f)
- Gr89a (Gustatory receptor 89a)
- Gr8a (Gustatory receptor 8a)
- Gr93b (Gustatory receptor 93b)
- Gr98d (Gustatory receptor 98d)
- grn (grain)
- Gyc89Da (Guanylyl cyclase at 89Da)
- Gyc89Db (Guanylyl cyclase at 89Db)
- hid (head involution defective)
- iav (inactive)
- Ir20a (Ionotropic receptor 20a)
- Ir47a (Ionotropic receptor 47a)
- Ir52c (Ionotropic receptor 52c)
- Ir52d (Ionotropic receptor 52d)
- Ir52e
- Ir56a (Ionotropic receptor 56a)
- Ir56b (Ionotropic receptor 56b)
- Ir56d (Ionotropic receptor 56d)
- Ir62a (Ionotropic receptor 62a)
- Ir7a (Ionotropic receptor 7a)
- Ir94h (Ionotropic receptor 94h)
- js (jiangshi)
- klu (klumpfuss)
- ktub (king tubby)
- Ldh (Lactate dehydrogenase)
- Lk (Leucokinin)
- Lkr (Leucokinin receptor)
- lncRNA:sphinx (long non-coding RNA:sphinx)
- Mhc (Myosin heavy chain)
- mir-92a (mir-92a stem loop)
- mtt (mangetout)
- N (Notch)
- NaCP60E (Na channel protein 60E)
- nan (nanchung)
- nompA (no mechanoreceptor potential A)
- nompC (no mechanoreceptor potential C)
- nub (nubbin)
- nw (narrow)
- Oamb (Octopamine receptor in mushroom bodies)
- Obp19b (Odorant-binding protein 19b)
- Obp19d (Odorant-binding protein 19d)
- Obp56d (Odorant-binding protein 56d)
- Obp57b (Odorant-binding protein 57b)
- Obp57d (Odorant-binding protein 57d)
- Obp57e (Odorant-binding protein 57e)
- Oct-TyrR (Octopamine-Tyramine receptor)
- Octbeta2R (Octopamine beta2 receptor)
- pain (painless)
- Poxn (Pox neuro)
- ppk11 (pickpocket 11)
- ppk13 (pickpocket 13)
- ppk19 (pickpocket 19)
- pyx (pyrexia)
- Rfx (Rfx)
- RhoGAP100F (Rho GTPase activating protein at 100F)
- RhoGAP15B (Rho GTPase activating protein at 15B)
- RhoGAP5A (Rho GTPase activating protein at 5A)
- RhoGAP68F (Rho GTPase activating protein at 68F)
- RhoGAP71E (Rho GTPase activating protein at 71E)
- RhoGAP92B (Rho GTPase activating protein at 92B)
- RhoGEF2 (Rho guanine nucleotide exchange factor 2)
- RhoGEF64C (Rho guanine nucleotide exchange factor at 64C)
- Root (Rootletin)
- RyR (Ryanodine receptor)
- Scr (Sex combs reduced)
- sens (senseless)
- Ser (Serrate)
- sha (shavenoid)
- shg (shotgun)
- stan (starry night)
- sv (shaven)
- TfAP-2 (Transcription factor AP-2)
- tilB (touch insensitive larva B)
- trh (trachealess)
- trio (trio)
- trn (tartan)
- Trpgamma (Transient receptor potential cation channel gamma)
- Tusp (tusp)
- Vav (Vav guanine nucleotide exchange factor)
- VGlut (Vesicular glutamate transporter)
- vn (vein)
- Zasp66 (Z band alternatively spliced PDZ-motif protein 66)
- zfh2 (Zn finger homeodomain 2)
